Organism: Caenorhabditis elegans
Source: WormEnrichr library GO Molecular Function GeneRIF Predicted zscore
Set type: genes predicted for the term from their co-expression with genes already linked to it

Genes (200):
apc-1, aptf-3, ari-1.3, arp-6, aspm-1, atl-1, bath-12, bath-2, bath-34, bmk-1, btf-1, C05D11.1, C09E7.8, C16A11.3, C16A11.4, C16C8.16, C28A5.1, C28A5.2, C30G12.6, C44E4.5, C46A5.6, cas-2, cec-2, cec-6, cep-1,
cid-1, citk-2, cku-70, coh-4, ctf-18, cyp-31A3, czw-1, dcr-1, ddx-19, dna-2, dpf-3, drh-1, drh-3, drp-1, dsh-2, duo-1, duo-3, eftu-2, egc-2, egl-45, ego-1, elpc-1, eri-1, eri-5, etc-1,
F19B6.1, F33H12.6, F39F10.2, F55A3.7, F56B3.4, F56D2.2, F59H6.2, F59H6.5, fbxa-107, fbxa-210, fbxc-32, fcd-2, gcn-2, gip-2, glel-1, glh-1, glh-3, glh-4, gsox-1, H04D03.2, hcf-1, hcp-1, hcp-4, herd-1, heri-1,
hex-4, him-1, him-17, hira-1, hrpk-2, hsr-9, htp-3, hum-2, icp-1, imb-2, imb-3, immt-2, ints-7, ints-8, isw-1, ivph-3, K05C4.4, K12D12.5, klp-19, lex-1, lin-61, lrg-1, M116.5, madf-6, mbtr-1,
mcm-10, mcm-3, mcm-4, mcm-6, mct-2, mct-5, mdf-1, mdt-17, met-2, mop-25.3, mre-11, msh-2, msh-6, mtr-4, mus-101, mut-7, nasp-2, nefr-1, nmy-2, nop-1, npp-10, npp-15, npp-21, npp-3, npp-6,
npp-8, nyn-1, orc-5, pam-1, parg-1, parp-2, pash-1, pgl-1, pgl-3, pid-2, pid-5, pold-1, pold-2, pole-1, polq-1, prg-1, prp-39, pssy-2, R03D7.2, R11D1.1, R144.10, rad-50, rcq-5, rga-3, rmh-1,
rnh-2, rnr-1, rod-1, rpa-1, rpb-2, rpc-1, rpn-2, rrf-3, ruvb-2, scc-1, sep-1, set-24, set-5, set-9, shq-1, smc-5, smc-6, smgl-2, snpc-4, spd-5, spt-16, syp-6, T07C4.3, T16G12.6, T23H2.3,
T26A5.2, tftc-3, tim-1, toe-2, tpp-2, ubq-1, WBGene00022693, wrn-1, xpo-7, Y110A7A.9, Y43H11AL.1, Y52B11A.11, Y57A10A.1, Y57A10A.13, Y57A10A.2, Y57A10A.4, Y57A10A.7, Y69A2AR.16, ythc-2, zen-4, zim-3, ZK228.1, ZK892.6, znfx-1, zyg-9

Gene list: protein-arginine N-methyltransferase activity (GO:0016274)
